# Polio And Post-Polio Syndrome

Organism: Homo sapiens
Source: Harmonizome dataset DisGeNET Gene-Disease Associations
Set type: disease
Association: gene-disease associations curated from genetic association studies
Measurement: genetic association by data aggregation from genome-wide association and other genetic association studies

Genes (16):
AQP2 AVP AVPR2 B3GLCT CBLL2 CXCL8 FAS FBXO7 IFNG IL10 IRF6 KITLG MEFV MUL1 POFUT2 PRKN

Link: https://www.disgenet.org/browser/0/1/0/C1456687
